GABRR1 (Homo sapiens): relations recorded in MSigDB transcription factor motif sets

GABRR1 has its expression controlled by FOXD1; FOXF2.